Organism: Homo sapiens
Source: ChEA3 tissue library, endocrine glands
Content: genes co-expressed with the factor in samples of this tissue

Co-expressed genes (300):
CIMAP1C, AGR3, EGR2, SRF, JUND, TEKT1, FOSB, CFAP126, EGR3, BMP2, IGHV3OR16-12, CCN2, C6orf118, IGHV1-68, PLAAT2, SMR3A, ZBED2, HSPA1A, GBP1, CPXM1, COL23A1, RP11-96J19.1, TPPP, CCL21, AC136616.3,
CAPSL, ST6GALNAC2, CLDN3, ATF3, NR4A1, UBC, ARC, FOXA2, TRIB1, ARL14, CD24, PLEKHO2, CLIC3, MYADM, BCAM, CDH16, IGHV3-22, CSRNP1, PRAG1, KLF6, CRABP1, TPD52, SDC2, ID4, SMOC2,
LY75, DUSP14, EPB41L4B, TPMT, RRAD, IGHV1-67, SOX9, CSGALNACT1, TAPBPL, AIF1L, KCNA1, MMP15, RPL39P40, FMOD, SOD3, CPE, EGR1, C16orf89, GPRC5A, CTD-3116E22.6, IGLV5-37, BMP7, CLCNKB, SEPHS1P6, WFDC2,
SKI, ZFP36L2, SLC25A42, IGKV1D-35, CFAP276, RTN3, C1orf210, DRC1, FOLR1, EMP1, MATN2, BTG2, ERRFI1, ECRG4, CNN2, BANF2, CD81, AP000351.13, LHFPL1, PGF, VSIG2, LINC03041, TG, CCL8, C16orf96,
LTBP4, TENT5B, ZFP36, CCNI, SCNN1B, TOB2, KLF5, RP11-545A16.3, PDIA3, MEPCE, ABHD12, CCN1, CDC50B, APMAP, PEBP4, REEP5, GLT8D2, TNFRSF11B, RP13-766D20.1, UBTFL5, SF1, RAB11B, MLLT1, VEGFC, RP11-1348G14.6,
HTR1E, ESAM, HIRA, MUC15, DSTN, EDN3, SEMA3D, CPA5, MANF, ANGPTL1, ARHGAP6, CRY2, MARCKSL1, SORD, CFAP144P2, GPR183, MFSD6L, HSPA1B, ALKAL1, MED29, ALDH1A1, TMEM125, CRYAB, ANXA9, SEMA4A,
UBALD1, OXGR1, IGHV3-63, IER2, PRDM16, TXNL1, SERTAD1, FZD1, HNRNPA0, TSHR, XBP1, EPCAM, IGLV3-16, CRIP1, INHBC, CLDN23, RTN4RL2, FAM8A1, KB-1125A3.13, UBXN10, CDR2, KCTD10, NR4A3, RIOX2, ASAH1,
EGR4, LPCAT2, TCEAL2, NUAK2, ISLR, MT1F, PRSS16, RNASET2, GJD3, TRBV18, IGHV7-56, SLC20A2, DYNLRB2, SLC1A1, DNALI1, SNTA1, LGI3, GPX3, TES, FAM167A, ZNF750, PI4K2B, BNIP3P18, PRUNE1, DNAJB1,
AC009237.17, AC009238.7, AQP4, TFF3, IGHV1-69, PNMA6A, NAP1L2, SLC38A10, RP11-529A4.4, RIMS4, LIMK2, TOMM20, CPQ, IGHV3-60, ZSCAN18, FAM181A, TEKT2, FCGBP, DYNC2I2, ITM2B, TPPP3, PEF1, TMT1A, SGMS2, TMEM50B,
JUP, LBH, CCDC85A, SLC66A2, OLFML2A, TMEM123, LLNLF-173C4.2, RING1, KIF12, IPCEF1, FOXP4, CDRT15P14, ZBTB42, TPO, NDFIP1, CAMK1D, TCTA, HSPA5, OR7E102P, IGHV3-79, HSP90B1, BBOX1, PPP1R14C, TOM1L2, LRIG1,
AGPAT1, TMEM9B, ATP5MC1P3, OTOS, CH17-212P11.6, IGHV1-12, SYNDIG1, DNAJB4, IL22RA1, RORC, IGKV1OR9-1, ENPP1, GFRA2, BEX2, DIO2, RGS14, TXNDC11, IRF6, CWH43, NKX6-1, EMD, ENTREP1, CIMAP3, CDC42EP2, SYNCRIP,
EMC10, B3GNT9, ZPBP, OR6R1P, ZSCAN31, CLDN4, APH1A, CRIP2, RP11-848P1.7, EDARADD, SDF2L1, NT5C2, IGKV2-40, STMN3, LGR6, MGAT1, KIT, SNX4, PPDPF, LRRC15, CAV2, IGKV1D-32, LHPP, KRT18, GOLGA8J

Transcription factor: FOXJ1 (forkhead box J1)
